Organism: Caenorhabditis elegans
Source: Alliance of Genome Resources curated wild-type expression

Genes expressed here (2):
- hlh-8 (Twist-related protein): (Nematoda Life Stage, in situ reporter) PMID:9716413; (Nematoda Life Stage, immunohistochemistry) PMID:9716413
- fozi-1 (Formin-homology and zinc finger domains protein 1): (Nematoda Life Stage, immunohistochemistry) PMID:17138663

Structure: M.dlaa
Post-embryonic cell of pedigree M.dlaa.
Identifier: WBbt:0007163
Parent terms: is a post-embryonic cell; is a body wall muscle cell from M lineage; is a DML muscle
